# Meniscus-derived progenitor cell, Meniscus

Organism: Mus musculus
Source: CellMarker 2.0
Tissue: Meniscus
Condition: normal

Marker genes (6):
- Cd34 (CD34 antigen): experiment (PMID 28005443)
- Cd44 (CD44 antigen): experiment (PMID 28005443)
- Eng (endoglin): reported as CD105; experiment (PMID 28005443)
- Ly6a (lymphocyte antigen 6 family member A): reported as Sca-1; experiment (PMID 28005443)
- Nt5e (5' nucleotidase, ecto): reported as CD73; experiment (PMID 28005443)
- Thy1 (thymus cell antigen 1, theta): reported as CD90; experiment (PMID 28005443)

Papers: Identification and characterization of adult mouse meniscus stem/progenitor cells. Connective tissue research 2016 (PMID 28005443)
